# Hepatoma Hep-G2 BTO:0000599 HepG2 R2

Organism: Homo sapiens
Source: Enrichr library ProteomicsDB 2020
Set type: proteins with high abundance in a cell line or tissue by mass spectrometry
Resource: https://www.proteomicsdb.org/

Genes (449):
A2M, ABAT, ABCB1, ABCD3, ABHD14B, ACAD11, ACAT2, ACOT1, ACOX1, ACP1, ACP2, ACSF2, ACSL3, ACSL4, ACSS1, ACSS3, ACY1, ADAT1, ADH6, AFP, AGMAT, AHCY, AHDC1, AIFM2, AIMP2,
AK3, AK4, AKR1B10, AKR1C2, AKR1C3, AKR1D1, AKR7A2, ALDH18A1, ALDH1A1, ALDH1A2, ALDH1B1, ALDH1L1, ALDH2, ALDH4A1, ALDH6A1, ALG2, AMBP, ANKRD54, APEX1, APMAP, APOB, APRT, ARG2, ARHGAP39, ARSA,
ARSB, ARSL, ASB9, ATAD3A, ATF2, ATG9A, ATP1A1, ATP1B1, ATP5F1B, ATP5MF, ATP5MG, ATP6V1A, ATP6V1E1, ATPAF2, BARD1, BCAM, BCCIP, BCOR, BKGD, BPNT1, BRMS1L, C1GALT1C1, C2orf72, CADM1, CASP10,
CASZ1, CAT, CBFA2T2, CCT3, CDS2, CEPT1, CES1, CES2, CFL2, CLDN1, CNIH4, CNP, CNPY2, COASY, COPE, COX16, COX20, CPD, CPNE1, CPPED1, CPQ, CPVL, CROT, CRYL1, CSNK2B,
CSPP1, CTH, CTNNB1, CTNNBIP1, CTSA, CTSB, CTSD, CYB5A, CYB5B, CYB5R3, CYP27A1, DAD1, DCXR, DDAH1, DDOST, DDX49, DGAT1, DHCR24, DHRS2, DHRS3, DHRS4, DMAC2L, DMD, DPP4, DUSP3,
EBP, ECHS1, ECI1, EHHADH, EIF4A2, EIF6, ELMOD2, ELP1, EML4, ENPP1, EPC1, EPDR1, EPHX1, ERG28, ERH, ERO1A, ETF1, ETFB, EVI5, FAAP100, FABP1, FARP1, FASN, FBXO11, FBXO2,
FCER1G, FDXR, FER, FTL, GAA, GALM, GAMT, GAS2, GEMIN7, GFPT1, GGCX, GGH, GLB1, GLS, GLS2, GLUD1, GLUL, GMDS, GMPR2, GNA11, GNG4, GNG7, GNS, GOPC, GOT1,
GOT2, GPT2, GPX2, GSR, GSTO1, GSTT1, GTF2IRD1, GXYLT1, H1-0, H2AC21, HACD3, HADHA, HADHB, HAGH, HGD, HIGD2A, HNF4A, HNMT, HNRNPLL, HSD17B11, HSD17B12, HSD17B2, HSD17B7, HSPE1, HTD2,
HYOU1, IBA57, IDH1, IER3IP1, IGF2BP1, IGF2BP2, IKBIP, IMP3, IPO4, ISOC2, ITGB8, JMJD6, KATNAL2, KDM6A, KHK, LAMA5, LAMB1, LAMP2, LARP6, LATS1, LMAN2L, LMTK2, LPCAT3, LSM1, LSM3,
LYST, MACROH2A2, MAL2, MAN1A1, MAN2A1, MANSC1, MAOB, MAPK1, MAPK15, MARS1, MARS2, MGAT2, MGST2, MIF, MOGS, MPC2, MPDU1, MPST, MRPL23, MRPL38, MRPL4, MT-CO2, MT-CYB, MT-ND3, MTCH2,
MTRF1L, MYADM, NAGLU, NANS, NARS1, NCEH1, NDEL1, NDUFA13, NDUFAF5, NDUFB4, NDUFS1, NDUFS3, NEU1, NFU1, NHLRC3, NIPSNAP1, NOP56, NPC1, NPEPPS, NUDT4, NUP43, NUTF2, OPLAH, OSGEPL1, OTUB1,
PAFAH1B2, PC, PCBD1, PCK2, PCYOX1, PDF, PDHB, PDIA6, PDXP, PEBP1, PECR, PEPD, PEX16, PGLS, PGRMC2, PHB2, PHF12, PHF21A, PHGDH, PIGG, PIPOX, PKD1, PKLR, PLA2G15, PLIN2,
PLOD2, PLXNA2, PNPO, POLG2, POLI, POR, PPT2, PRCP, PRDX3, PRDX4, PRDX6, PREB, PSAT1, PSMD14, PSMD6, PSPH, PTOV1, PURA, PYCR1, QARS, QPRT, RABIF, RAP2C, RCE1, REST,
RGL2, RMDN2, RMDN3, RMND1, RNF149, ROMO1, RPIA, RPL13, RPL26, RPL27A, RPL30, RPL35, RPL36, RPL6, RPS15A, RPS27L, RPS28, RPS6, RPS6KA3, RPS9, RPTOR, RRP12, RTTN, S100P, SARDH,
SDF2, SDHC, SEC11A, SEC13, SEC23A, SEC31A, SEC63, SENP6, SERPINA3, SERPINF1, SFT2D3, SFXN1, SFXN3, SGSH, SHB, SIK2, SLC25A1, SLC25A15, SLC25A4, SLC2A1, SLC30A1, SLC30A7, SLC31A1, SLC38A2, SLC39A14,
SMYD2, SNRPD1, SNRPD3, SNRPE, SNTB1, SNX14, SOD2, SPCS1, SPR, SPRYD7, SPTBN1, SREBF2, STARD13, STBD1, STOM, STRN3, STT3A, SULT1A3, SURF4, TBX3, TECR, TFB1M, TFPI, TGFBR2, TIMM8A,
TLE1, TM4SF1, TM7SF2, TM9SF4, TMEM120A, TMEM167A, TMEM70, TMPPE, TMT1A, TNFRSF10B, TNRC18, TNRC6C, TOMM34, TOMM40, TP53I3, TPCN1, TPP1, TRAM1, TRERF1, TRIM27, TSN, TTC21B, TTLL12, TUBAL3, TUFM,
UBE2B, UBFD1, UBXN2A, UFSP2, UGDH, UQCRC1, UQCRC2, USP40, UTP25, VAT1, VDAC2, VKORC1, VMA21, VPS26A, WDR46, WDR77, XYLB, YIF1A, YIF1B, YIPF5, YWHAB, ZBTB2, ZBTB25, ZCCHC3
